# cellular response to misfolded protein

Organism: Caenorhabditis elegans
Source: Gene Ontology annotations
Aspect: biological process
Evidence codes: IBA biological aspect of ancestor; IDA direct assay; IEP expression pattern

Any process that results in a change in state or activity of a cell (in terms of movement, secretion, enzyme production, gene expression, etc.) as a result of a misfolded protein stimulus.

Genes annotated directly (6):
- aip-1 (AN1-type domain-containing protein): involved in, IEP PMID:19414486
- dnj-1 (DnaJ homolog subfamily B member 1): involved in, IBA
- dnj-26 (J domain-containing protein): involved in, IBA
- ooc-5 (Torsin-like protein): involved in, IDA PMID:12554684; IBA
- tor-1 (Torsin): involved in, IBA
- tor-2 (Torsin): involved in, IDA PMID:15829632; IBA

Identifier: GO:0071218
Parent terms: is a cellular response to topologically incorrect protein; is a response to misfolded protein
